Organism: Rattus norvegicus
Source: miEAA, GO Annotations indirect mature

microRNAs (6):
- rno-miR-652-3p
- rno-miR-98-5p
- rno-miR-17-5p
- rno-miR-124-3p
- rno-miR-34a-3p
- rno-miR-34a-5p

microRNA set: negative regulation of stem cell differentiation (GO:2000737)
